Gene list: GM-CSF
Species: Homo sapiens
Database: Harmonizome dataset DGIdb Drug Targets 2026
Link: https://dgidb.org/results?searchType=drug&searchTerms=GM-CSF
Set type: drug
Association: protein-drug associations by data aggregation and curation
Measurement: association by data aggregation

Genes (15):
- TPSAB1 (tryptase alpha/beta 1)
- PRTN3 (proteinase 3)
- ICAM3 (intercellular adhesion molecule 3)
- TGFBR3 (transforming growth factor beta receptor 3)
- CSF2RA (colony stimulating factor 2 receptor subunit alpha)
- CD5 (CD5 molecule)
- TP73 (tumor protein p73)
- CXCL10 (C-X-C motif chemokine ligand 10)
- SERPINE1 (serpin family E member 1)
- BGLAP (bone gamma-carboxyglutamate protein)
- RPS6KA3 (ribosomal protein S6 kinase A3)
- BIRC5 (baculoviral IAP repeat containing 5)
- TSHR (thyroid stimulating hormone receptor)
- CSF2 (colony stimulating factor 2)
- PIK3CA (phosphatidylinositol-4,5-bisphosphate 3-kinase catalytic subunit alpha)
